neural crest cell differentiation
Rattus norvegicus, Gene Ontology annotations

The process in which a relatively unspecialized cell acquires specialized features of a neural crest cell.

Identifier: GO:0014033
Parent terms: is a mesenchymal cell differentiation; is a stem cell differentiation
Child terms with annotated genes: neural crest cell development (69); neural crest cell fate commitment (4); cardiac neural crest cell differentiation involved in heart development (14)
Aspect: biological process
Evidence codes: IEA electronic annotation; ISO sequence orthology; ISS sequence or structural similarity

Genes annotated directly (11):
- Ednra (endothelin receptor type A): involved in, ISO
- Wnt10a (Wnt family member 10A): acts upstream of or within, ISO
- Mef2c (myocyte enhancer factor 2C): involved in, ISS; ISO
- Smad4 (SMAD family member 4): acts upstream of or within, ISO
- Lrp6 (LDL receptor related protein 6): involved in, IEA; ISO
- Edn1 (endothelin 1): involved in, IEA; ISO
- Ext1 (exostosin glycosyltransferase 1): acts upstream of or within, ISO
- Otud5 (OTU deubiquitinase 5): involved in, ISS; ISO
- Frzb (frizzled-related protein): involved in, ISO
- Six1 (SIX homeobox 1): involved in, IEA; ISO
- Htr2b (5-hydroxytryptamine receptor 2B): involved in, ISS; ISO

Further genes annotated to more specific terms (68):
Acvr1, Dicer1, Phox2b, Sfrp1, Sox10, Arb2a, Coro1c, Bmpr1a, Nolc1, Sox8, Twist1, Kbtbd8, Gfap, Ankrd11, Gsc, Lama5, Tcof1, Cited2, Ret, Mapk1, Fn1, Cfl1, Pdcd6, Ovol2, Smo,
Nrp1, Hif1a, Isl1, Shh, Sema3f, Gbx2, Hand2, Kitlg, Klhl12, Cdh2, Aldh1a2, Cdc42, Edn3, Foxc2, Cyp26c1, Pax3, Ednrb, Zeb2, Sox9, Tbx1, Pef1, Radil, Phactr4, Erbb4, Efnb1,
Sema3d, Pax6, Rdh10, Mapk3, Gdnf, Jag1, Folr1, Nrp2, Sema3c, Foxc1, Nrtn, Fgf19, Sema3a, Snai2, Pitx2, Tfap2a, Hes1, Cyp26a1
